GOBP_EXTRACELLULAR_MATRIX_ASSEMBLY
Mus musculus, MSigDB 2026.2.Mm, GO biological process

extracellular matrix assembly

Exact source: GO:0085029

Members (53):
- Mad2l2 (MAD2 mitotic arrest deficient-like 2)
- Pxdn (peroxidasin)
- Hapln2 (hyaluronan and proteoglycan link protein 2)
- Plod3 (procollagen-lysine, 2-oxoglutarate 5-dioxygenase 3)
- Has2 (hyaluronan synthase 2)
- Atp7a (ATPase, copper transporting, alpha polypeptide)
- Lamb2 (laminin, beta 2)
- Smad4 (SMAD family member 4)
- Eln (elastin)
- Col1a2 (collagen, type I, alpha 2)
- Myh11 (myosin, heavy polypeptide 11, smooth muscle)
- Ramp2 (receptor (calcitonin) activity modifying protein 2)
- Pparg (peroxisome proliferator activated receptor gamma)
- Notch1 (notch 1)
- Tie1 (tyrosine kinase with immunoglobulin-like and EGF-like domains 1)
- Smad3 (SMAD family member 3)
- Agt (angiotensinogen)
- Fbln5 (fibulin 5)
- Prickle1 (prickle planar cell polarity protein 1)
- Lamb1 (laminin B1)
- Has3 (hyaluronan synthase 3)
- Thsd4 (thrombospondin, type I, domain containing 4)
- Smpd3 (sphingomyelin phosphodiesterase 3, neutral)
- Tgfbr3 (transforming growth factor, beta receptor III)
- Rgcc (regulator of cell cycle)
- Col8a1 (collagen, type VIII, alpha 1)
- Sox9 (SRY (sex determining region Y)-box 9)
- Ihh (Indian hedgehog)
- Lamb3 (laminin, beta 3)
- Gpm6b (glycoprotein m6b)
- Has1 (hyaluronan synthase 1)
- Mfap4 (microfibrillar-associated protein 4)
- Col8a2 (collagen, type VIII, alpha 2)
- Megf9 (multiple EGF-like-domains 9)
- Ntn4 (netrin 4)
- Popdc1 (popeye domain cAMP effector 1)
- Efemp2 (epidermal growth factor-containing fibulin-like extracellular matrix protein 2)
- Qsox1 (quiescin Q6 sulfhydryl oxidase 1)
- Fbn1 (fibrillin 1)
- Gas6 (growth arrest specific 6)
- Col6a1 (collagen, type VI, alpha 1)
- Tgfb1 (transforming growth factor, beta 1)
- Dag1 (dystroglycan 1)
- Tnxb (tenascin XB)
- Ndrg4 (N-myc downstream regulated gene 4)
- Antxr1 (anthrax toxin receptor 1)
- Lox (lysyl oxidase)
- Tgfbr1 (transforming growth factor, beta receptor I)
- Emilin1 (elastin microfibril interfacer 1)
- Col3a1 (collagen, type III, alpha 1)
- Ltbp4 (latent transforming growth factor beta binding protein 4)
- Qsox2 (quiescin Q6 sulfhydryl oxidase 2)
- Fkbp10 (FK506 binding protein 10)
